Panel: Mendeliome (part 16 of 24)
Species: Homo sapiens
Database: PanelApp Australia gene panels (green: diagnostic grade; amber: borderline; red: low evidence)
Description: This panel was developed and is maintained by VCGS, and contains genes currently associated with Mendelian gene disorders. This excludes genes listed in the Incidentalome. It is a consensus panel used by RMH.

Genes on the panel, continued:
- DNAAF3: green, (biallelic; Ciliary dyskinesia, primary, 2, MIM# 606763) PMID:22387996 PMID:32622824
- MT-TY: green, (mitochondrial; Mitochondrial disease (MONDO:0044970), MT-TY-related) PMID:11071502 PMID:11756614
- CTNNA2 (catenin alpha 2): green, (biallelic; Cortical dysplasia, complex, with other brain malformations 9, MIM#618174) PMID:30013181
- TMPRSS9: red, (biallelic; autism spectrum disorder) PMID:31943016
- TBXAS1: green, (biallelic; Ghosal hematodiaphyseal syndrome, MIM# 231095) PMID:18264100 PMID:27156553
- NR4A2 (nuclear receptor subfamily 4 group A member 2): green, (monoallelic; Intellectual developmental disorder with language impairment and early-onset DOPA-responsive dystonia-parkinsonism, MIM# 619911) PMID:31428396 PMID:30504930
- IREB2 (iron responsive element binding protein 2): green, (biallelic; Neurodegeneration, early-onset, with choreoathetoid movements and microcytic anemia, MIM#618451) PMID:30915432 PMID:31243445
- HCCS: green, (x-linked; Linear skin defects with multiple congenital anomalies 1, MIM# 309801) PMID:17033964 PMID:30068298
- FOXF2: amber, (biallelic; profound sensorineural hearing loss (SNHL); cochlea malformations) PMID:22022403
- NEUROD2: green, (monoallelic; Epileptic encephalopathy, early infantile, 72, MIM#	618374; Intellectual disability) PMID:33438828 PMID:30323019
- LRIT3: green, (biallelic; Night blindness, congenital stationary (complete), 1F, autosomal recessive, MIM# 615058) PMID:23246293 PMID:24598786
- UPK3A: red, (unknown; Congenital anomaly of kidney and urinary tract, MONDO:0019719) PMID:22558067
- HELLS: green, (biallelic; Immunodeficiency-centromeric instability-facial anomalies syndrome 4, MIM# 616911; MONDO:0014829) PMID:26216346
- ALB: green, (both monoallelic and biallelic; Familial dysalbuminaemic hyperthyroxinaemia; [Dysalbuminemic hyperthyroxinemia], 615999) PMID:29163366 PMID:24646103
- OCA2: green, (biallelic; Albinism, oculocutaneous, type II, MIM# 203200) PMID:38030918 PMID:41807736
- HBA2: green, (both monoallelic and biallelic; Erythrocytosis 7, MIM# 617981; Heinz body anaemia, MIM# 140700)
- GMNN (geminin DNA replication inhibitor): green, (monoallelic; Meier-Gorlin syndrome 6, MIM# 616835) PMID:26637980
- EPHX1: green, (monoallelic; Hereditary lipodystrophy, MONDO:0020087, EPHX1-related) PMID:34342583
- DRAM2: green, (biallelic; Cone-rod dystrophy 21 - MIM#616502) PMID:25983245 PMID:29555955
- EIF2B4: green, (biallelic; Leukoencephalopathy with vanishing white matter, MIM#	603896; leukoencephalopathy with vanishing white matter MONDO:0011380) PMID:11835386 PMID:12707859
- POLR2A (RNA polymerase II subunit A): green, (monoallelic; Neurodevelopmental disorder with hypotonia and variable intellectual and behavioral abnormalities, MIM#	618603) PMID:31353023
- GM2A: green, (biallelic; GM2-gangliosidosis, AB variant MIM#272750) PMID:28417072 PMID:28192816
- GPR161 (G protein-coupled receptor 161): green, (monoallelic; Medulloblastoma predisposition syndrome MIM#155255) PMID:31609649
- SNX3: red, (unknown)
- MAP4K1: green, (monoallelic; Inborn error of immunity, MONDO:0003778, MAP4K1-related) PMID:40716650
- PTCH2: red, (monoallelic; Duplication of pituitary gland; Basal cell carcinoma, somatic 605462) PMID:30820324 PMID:23479190
- FBLN5: green, (both monoallelic and biallelic; Cutis laxa, autosomal recessive, type IA, MIM#219100; Neuropathy, hereditary, with or without age-related macular degeneration (MIM#608895)) PMID:12618961 PMID:3232707
- TMEM17: green, (biallelic; Meckel syndrome MONDO:0018921, TMEM17-related)
- REN: green, (both monoallelic and biallelic; Renal tubular dysgenesis, MIM# 267430; Autosomal dominant tubulointerstitial disease) PMID:16116425 PMID:31586593
- CCDC40: green, (biallelic; Ciliary dyskinesia, primary, 15, MIM#613808) PMID:21131974 PMID:23255504
- ACTN1: green, (monoallelic; Bleeding disorder, platelet-type, 15, MIM# 615193) PMID:23434115
- CD19: green, (biallelic; Immunodeficiency, common variable, 3, MIM# 613493) PMID:16672701 PMID:17882224
- TCF21: red, (unknown)
- GIGYF2: red, (monoallelic; {Parkinson disease 11}  MIM#607688) PMID:18358451 PMID:33239198
- PEX13: green, (biallelic; Peroxisome biogenesis disorder 11A (Zellweger) - MIM#614883; Peroxisome biogenesis disorder 11B - MIM#614885)
- PAK2: green, (monoallelic; Knobloch 2 syndrome, MIM#618458) PMID:38894571 PMID:38712026
- MSH3: green, (biallelic; Familial adenomatous polyposis 4 , MIM#617100) PMID:27476653 PMID:10706084
- TDO2: red, (biallelic; Hypertryptophanemia MIM#600627; Disorders of histidine, tryptophan or lysine metabolism) PMID:28285122 PMID:27604308
- PSMD12: green, (monoallelic; Stankiewicz-Isidor syndrome, MIM# 617516) PMID:28132691 PMID:34906456
- FBP1: green, (biallelic; fructose-1,6-bisphosphatase deficiency MONDO:0009251) PMID:9382095 PMID:12126934
- ZNF365: red, (unknown)
- NPHP4: green, (biallelic; Nephronophthisis 4, MIM# 606966; Senior-Loken syndrome 4, MIM# 606996) PMID:12244321 PMID:12205563
- NUP107: green, (biallelic; Galloway-Mowat syndrome 7, MIM# 618348) PMID:28280135 PMID:28117080
- DENND5A: green, (biallelic; Epileptic encephalopathy, early infantile, 49, MIM# 617281) PMID:27431290 PMID:27866705
- MXI1 (MAX interactor 1, dimerization protein): red, (unknown)
- DLG1: red, (monoallelic; cleft lip/palate MONDO:0016044) PMID:28926086
- PSENEN: green, (monoallelic; Acne inversa, familial, 2, with or without Dowling-Degos disease MIM#613736) PMID:20929727 PMID:21412258
- TFAP2A: green, (monoallelic; Branchiooculofacial syndrome, MIM 113620) PMID:23578821 PMID:21204207
- CITED2: green, (monoallelic; Atrial septal defect 8 - MIM#614433; Ventricular septal defect 2 - MIM#614431) PMID:33706167 PMID:33439552
- PGAP1: green, (biallelic; Neurodevelopmental disorder with dysmorphic features, spasticity, and brain abnormalities, MIM# 615802) PMID:24482476 PMID:24784135
- CR1: red, (unknown)
- AP3B1: green, (biallelic; Hermansky-Pudlak syndrome 2, MIM# 608233; MONDO:0011997) PMID:10024875 PMID:11809908
- NDUFA10: green, (biallelic; Mitochondrial complex I deficiency, nuclear type 22 - MIM#618243) PMID:21150889 PMID:26741492
- RNU5A-1: amber, (monoallelic; Neurodevelopmental disorder (MONDO:0700092), RNU5A-1 related) PMID:40379786
- RERE (arginine-glutamic acid dipeptide repeats): green, (monoallelic; Neurodevelopmental disorder with or without anomalies of the brain, eye, or heart, MIM# 616975) PMID:27087320 PMID:23451234
- PRSS56: green, (biallelic; Microphthalmia, isolated 6, MIM# 613517) PMID:21532570 PMID:23127749
- MAN2B2: green, (biallelic; Congenital disorder of glycosylation type 1EE with or without immunodeficiency, MIM# 621140) PMID:38622837 PMID:35637269
- ASCC3: green, (biallelic; Intellectual developmental disorder, autosomal recessive 81, MIM# 620700) PMID:21937992 PMID:35047834
- AK7: red, (biallelic; Primary ciliary dyskinesia, MONDO:0016575)
- ITGA9: red, (unknown)
- TRANK1: red, (both monoallelic and biallelic; Autism, MONDO:0005260) PMID:38649688 PMID:30504930
- RAX: green, (biallelic; Microphthalmia, isolated 3, MIM# 611038) PMID:14662654 PMID:18783408
- ZNF341: green, (biallelic; Hyper-IgE recurrent infection syndrome 3, autosomal recessive, MIM# 618282; Mild facial dysmorphism) PMID:29907691 PMID:29907690
- PACSIN3: amber, (biallelic; Congenital myopathy 27, MIM# 621343) PMID:38637313
- EIF2B2: green, (biallelic; Leukoencephalopathy with vanishing white matter, MIM#603896; Ovarioleukodystrophy, MIM# 603896) PMID:21484434 PMID:14566705
- PIGV: green, (biallelic; Hyperphosphatasia with mental retardation syndrome 1, MIM# 239300, MONDO:0009398) PMID:20802478 PMID:22315194
- MANF (mesencephalic astrocyte derived neurotrophic factor): amber, (biallelic; Diabetes, deafness, developmental delay, and short stature syndrome, MIM#	620651) PMID:26077850 PMID:33500254
- JAGN1: green, (biallelic; Neutropaenia, severe congenital, 6, autosomal recessive, MIM# 616022) PMID:25129144
- MT-ATP6: green, (mitochondrial; Mitochondrial complex V (ATP synthase) deficiency, MONDO:0014471, MT-ATP6-related) PMID:40112238 PMID:1550128
- SCN2A: green, (monoallelic; Episodic ataxia, type 9, MIM# 618924; Seizures, benign familial infantile, 3, MIM# 607745) PMID:19786696 PMID:23662938
- NFS1: green, (biallelic; Combined oxidative phosphorylation deficiency 52, MIM#619386; Complex II/III deficiency) PMID:24498631 PMID:33457206
- SLC25A19: green, (biallelic; Microcephaly, Amish type, MIM#607196; Thiamine metabolism dysfunction syndrome 4 (progressive polyneuropathy type), MIM#613710) PMID:31506564 PMID:31295743
- INTS13: green, (biallelic; Oral-facial-digital syndrome, MONDO:0015375, INTS13-related)
- GATA6: green, (monoallelic; GATA6-related congenital heart disease with or without pancreatic agenesis or neonatal diabetes MONDO:0100540) PMID:20581743 PMID:19666519
- PEDS1: amber, (biallelic; Neurodevelopmental disorder, MONDO:0700092, PEDS1-related) PMID:41491239
- SLC7A6OS (solute carrier family 7 member 6 opposite strand): red, (biallelic; Epilepsy, progressive myoclonic, 12, MIM# 619191) PMID:33085104
- EFNB1: green, (other; Craniofrontonasal dysplasia, MIM# 304110) PMID:15166289 PMID:18627045
- BCL11B: green, (monoallelic; Intellectual developmental disorder with dysmorphic facies, speech delay, and T-cell abnormalities, MIM#	618092) PMID:29985992 PMID:40033098
- NADK2: green, (biallelic; 2,4-dienoyl-CoA reductase deficiency, MIM#	616034) PMID:24847004 PMID:29388319
- CDC20: green, (biallelic; Oocyte/zygote/embryo maturation arrest 14, MIM# 620276) PMID:32666501 PMID:33683667
- SERAC1: green, (biallelic; 3-methylglutaconic aciduria with deafness, encephalopathy, and Leigh-like syndrome, MIM# 614739) PMID:29205472 PMID:32684373
- GCH1: green, (both monoallelic and biallelic (but biallelic mutations cause a more severe disease form); GTP cyclohydrolase I deficiency MONDO:0100184) PMID:21935284 PMID:24509643
- TBX21: amber, (biallelic; Immunodeficiency 88, MIM# 619630; Asthma and nasal polyps, MIM# 208550) PMID:33296702 PMID:9393345
- RCAN1: amber, (monoallelic; Focal segmental glomerulosclerosis MONDO:0100313, RCAN1-related) PMID:33863784
- EGFLAM: amber, (biallelic; Congenital stationary night blindness MONDO:0016293, EGFLAM-related) PMID:41343198 PMID:18641643
- CNTNAP2: green, (biallelic; Cortical dysplasia-focal epilepsy syndrome, MIM# 610042) PMID:16571880 PMID:19896112
- FKRP: green, (biallelic; Muscular dystrophy-dystroglycanopathy MONDO:0018276) PMID:11592034 PMID:11741828
- GNE: green, (both monoallelic and biallelic; Thrombocytopenia 12 with or without myopathy, MIM#620757; Nonaka myopathy 605820) PMID:12177386 PMID:12473753
- COX8A: red, (biallelic; Mitochondrial complex IV deficiency, nuclear type 15, MIM#619059) PMID:26685157
- ABHD5: green, (biallelic; Chanarin-Dorfman syndrome MIM#275630; neutral lipid storage disease with ichthyosis) PMID:30795549
- OPA1: green, (both monoallelic and biallelic (but biallelic mutations cause a more severe disease form); OPA1-related optic atrophy with or without extraocular features, MONDO:0800181) PMID:30165240
- HTR1A: red, (monoallelic; Periodic fever, menstrual cycle dependent, MIM# 614674) PMID:21990073
- GPR68: green, (biallelic; Amelogenesis imperfecta, hypomaturation type, IIA6 MIM#617217) PMID:27693231 PMID:32279993
- GOT2: green, (biallelic; Epileptic encephalopathy, early infantile, 82, MIM#	618721) PMID:31422819
- MAP2K2 (mitogen-activated protein kinase kinase 2): green, (monoallelic; Cardiofaciocutaneous syndrome 4, MIM# 615280) PMID:20358587 PMID:16439621
- EYA1: green, (monoallelic; Anterior segment anomalies with or without cataract MIM#602588; Branchiootic syndrome 1 MIM#602588) PMID:9359046 PMID:13269867
- CRYGD: green, (monoallelic; Cataract 4, multiple types, MIM# 115700) PMID:9927684 PMID:10915766
- ZMPSTE24: green, (biallelic; Mandibuloacral dysplasia with type B lipodystrophy, MIM# 608612; MONDO:0012074) PMID:11923874 PMID:22718200
- NDUFA11: amber, (biallelic; Mitochondrial complex I deficiency, nuclear type 14, MIM#618236) PMID:18306244 PMID:31074871
- IFT74: green, (biallelic; Ciliopathy MONDO:0005308, IFT74-related; Bardet-Biedl syndrome 20, MIM# 617119) PMID:27486776 PMID:32144365
- CACNA2D2: green, (biallelic; Cerebellar atrophy with seizures and variable developmental delay MIM#618501) PMID:23339110 PMID:24358150
- RIPK4: green, (biallelic; Popliteal pterygium syndrome, Bartsocas-Papas type, MIM# 263650) PMID:28940926 PMID:22197489
- CCT3: green, (monoallelic; Neurodevelopmental disorder with speech or visual impairment and brain hypomyelination, MIM# 621034) PMID:39480921
- GLRX3: red, (unknown) PMID:23615448
- NEK2: amber, (biallelic; Retinitis pigmentosa 67, MIM#615565) PMID:24043777
- TUBB4A (tubulin beta 4A class IVa): green, (monoallelic; Dystonia 4, torsion, autosomal dominant, OMIM #128101; Leukodystrophy, hypomyelinating, 6, OMIM # 612438) PMID:24850488 PMID:23582646
- ATM: green, (biallelic; Ataxia-telangiectasia, MIM# 208900) PMID:30819809 PMID:30137827
- GINS1: green, (biallelic; Immunodeficiency 55, OMIM #617827) PMID:28414293
- LDHD: green, (biallelic; D-lactic aciduria with susceptibility to gout MIM#245450) PMID:40678184
- SYN1: green, (x-linked; Epilepsy, X-linked, with variable learning disabilities and behaviour disorders, MIM# 300491; Intellectual developmental disorder, X-linked 50, MIM# 300115) PMID:14985377 PMID:21441247
- SLC6A6: green, (biallelic; Hypotaurinaemic retinal degeneration and cardiomyopathy MIM#145350) PMID:31345061 PMID:31903486
- ZNF674 (zinc finger protein 674): red, (x-linked; X-linked intellectual disability	MONDO:0100284)
- PROK2: green, (both monoallelic and biallelic; Hypogonadotropic hypogonadism 4 with or without anosmia, MIM# 610628) PMID:18559922 PMID:17054399
- CCDC8: green, (biallelic; 3-M syndrome 3, MIM#614205) PMID:21737058
- MAPKAPK5: green, (biallelic; Neurocardiofaciodigital syndrome, MIM# 619869) PMID:33442026
- AGBL3: red, (biallelic; Hypocomplementemic urticarial vasculitis MONDO:0018227) PMID:41042736
- SSR3: amber, (biallelic; Congenital disorder of glycosylation) PMID:30945312
- ACTG1: green, (monoallelic; Baraitser-Winter syndrome 2 MIM#614583; Deafness, autosomal dominant 20/26 MIM#604717)
- ARHGAP19: green, (biallelic; Charcot-Marie-Tooth disease, axonal, type 2KK, MIM# 621466) PMID:41086021
- GABRB1: green, (monoallelic; Epileptic encephalopathy, early infantile, 45, MIM#	617153) PMID:23934111 PMID:27273810
- THRA: green, (monoallelic; Hypothyroidism, congenital, nongoitrous, 6, MIM# 614450) PMID:25135573 PMID:27381958
- CRELD1: green, (both monoallelic and biallelic; Jeffries-Lakhani neurodevelopmental syndrome, MIM# 620771; Atrioventricular septal defect, partial, with heterotaxy syndrome, MIM# 606217) PMID:22740159 PMID:37947183
- GALNS: green, (biallelic; Mucopolysaccharidosis IVA, MIM# 253000; MONDO:0009659) PMID:9298823
- USF1: red, (unknown)
- SLC16A12: green, (monoallelic; Cataract 47, juvenile, with microcornea, MIM# 612018) PMID:20181839 PMID:21778275
- ALDH2 (aldehyde dehydrogenase 2 family member): red, (unknown) PMID:31368097
- ARF1: green, (monoallelic; Periventricular nodular heterotopia 8, MIM# 618185; Type 1 interferrinopathy of childhood, MONDO:0957408, ARF1 related) PMID:28868155 PMID:34353862
- ARHGAP29: green, (monoallelic; Clefting disorder, MONDO:0000358, ARHGAP29-related) PMID:27350171 PMID:23008150
- SEC61B: amber, (monoallelic; Polycystic liver disease with or without renal cysts) PMID:28862642 PMID:30652979
- TSEN2: green, (biallelic; Pontocerebellar hypoplasia type 2B, MIM# 612389) PMID:23562994 PMID:20952379
- COL4A1: green, (monoallelic; Angiopathy, hereditary, with nephropathy, aneurysms, and muscle cramps MIM#611773; Brain small vessel disease with or without ocular anomalies MIM#175780) PMID:24628545 PMID:25719457
- RPS23: amber, (monoallelic; Brachycephaly, trichomegaly, and developmental delay, MIM# 617412) PMID:28257692
- MT-RNR1: green, (mitochondrial; Mitochondrial disease (MONDO:0044970), MT-RNR1-related) PMID:7698299 PMID:16380089
- COL7A1: green, (both monoallelic and biallelic; EBD inversa, MIM# 226600; EBD, Bart type MIM# 132000)
- MRPL3 (mitochondrial ribosomal protein L3): green, (biallelic; Combined oxidative phosphorylation deficiency 9; OMIM #614582) PMID:27815843 PMID:21786366
- HLA-C: red, (unknown)
- NRROS (negative regulator of reactive oxygen species): green, (biallelic; neurodegeneration; intracranial calcification) PMID:32100099 PMID:32197075
- USP18: green, (biallelic; Pseudo-TORCH syndrome 2 MIM#617397)
- ZNF469: green, (biallelic; Brittle cornea syndrome 1, MIM# 229200) PMID:18452888 PMID:19661234
- TMEM132E: amber, (biallelic; Deafness, autosomal recessive 99, MIM#	618481) PMID:25331638
- SYNGAP1: green, (monoallelic; Intellectual disability, autosomal dominant 5 (MIM # 612621)) PMID:26989088 PMID:23161826
- NALCN: green, (both monoallelic and biallelic; Congenital contractures of the limbs and face, hypotonia, and developmental delay - MIM#616266; Hypotonia, infantile, with psychomotor retardation and character) PMID:25683120 PMID:23749988
- ERF: green, (monoallelic; Craniosynostosis 4, MIM# 600775; Chitayat syndrome, MIM# 617180) PMID:23354439 PMID:26097063
- CTSK: green, (biallelic; Pycnodysostosis, MIM# 265800)
- ALX3: green, (biallelic; Frontonasal dysplasia 1, MIM#136760) PMID:19409524
- ERLIN1 (ER lipid raft associated 1): green, (biallelic; Spastic paraplegia 62 MIM#615681) PMID:24482476
- AGR2 (anterior gradient 2, protein disulphide isomerase family member): green, (biallelic; Recurrent respiratory infections and failure to thrive with or without diarrhea (RIFTD), MIM#620233) PMID:34952832
- ERI1: green, (biallelic; Hoxha-Aliu syndrome, MIM# 620662; Spondyloepimetaphyseal dysplasia, Guo-Salian type, MIM# 620663) PMID:37352860
- UNC13B: red, (both monoallelic and biallelic; Epilepsy) PMID:33876820
- ARHGAP26: red, (unknown)
- RAB32: green, (monoallelic; {Parkinson disease 26, autosomal dominant, susceptibility to}, MIM# 620923) PMID:38858457 PMID:38614108
- KCNJ11: green, (both monoallelic and biallelic; {Diabetes mellitus, type 2, susceptibility to} 125853; Diabetes mellitus, transient neonatal, 3 610582) PMID:18250167 PMID:11395395
- PLCB1: green, (biallelic; Epileptic encephalopathy, early infantile, 12 (MIM#613722)) PMID:24684524 PMID:20833646
- PNPO: green, (biallelic; Pyridoxamine 5'-phosphate oxidase deficiency, MIM# 610090) PMID:34769443 PMID:33981986
- NAGLU: green, (both monoallelic and biallelic; Mucopolysaccharidosis type IIIB (Sanfilippo B), MIM# 252920; MONDO:0009656) PMID:25818867 PMID:8650226
- CCL2 (C-C motif chemokine ligand 2): red, (unknown; {HIV-1, resistance to} MIM#609423; {Mycobacterium tuberculosis, susceptibility to} MIM#607948)
- MT-TF: green, (mitochondrial; Mitochondrial disease (MONDO:0044970), MT-TF-related) PMID:14659412 PMID:9771776
- SMOC1: green, (biallelic; Microphthalmia with limb anomalies, MIM# 206920) PMID:21194678 PMID:21194680
- EPS8L2: green, (biallelic; Deafness autosomal recessive 106, MIM#	617637) PMID:26282398 PMID:23918390
- EPHA3: red, (unknown)
- CPT1B: red, (unknown) PMID:18023382
- KCNQ3: green, (both monoallelic and biallelic; Complex neurodevelopmental disorder MONDO:0100038, KCNQ3-related; Seizures, benign neonatal, 2 MIM#121201) PMID:33337327 PMID:24851285
- SCD: red, (biallelic; Adrenoleukodystrophy) PMID:10899171
- SMPDL3A: red, (biallelic; Sensory Neuropathy MONDO:0002321, SMPDL3A-related) PMID:33884296
- TP63: green, (monoallelic; TP63-related ectodermal dysplasia spectrum with limb and orofacial malformations, MONDO:1040001; Premature ovarian failure 21, MIM#620311) PMID:20556892
- WDR4: green, (biallelic; Galloway-Mowat syndrome 6, OMIM #618347; Microcephaly, growth deficiency, seizures, and brain malformations, OMIM #618346) PMID:26416026 PMID:30079490
- RD3: green, (biallelic; Leber congenital amaurosis 12, MIM#610612) PMID:23308101 PMID:22531706
- ARSL (arylsulfatase L): green, (x-linked; Chondrodysplasia punctata, X-linked recessive, MIM# 302950)
- MOG: red, (monoallelic; Narcolepsy 7 , MIM# 614250) PMID:21907016
- RNASEL: amber, (biallelic; Multisystem inflammatory syndrome, MONDO:0035375, RNASEL-related) PMID:36538032 PMID:9351818
- ABCC1: amber, (monoallelic; Deafness-77, autosomal dominant (DFNA77), MIM#618915) PMID:31273342
- HAL: amber, (both monoallelic and biallelic; Histidinemia MIM#235800; Disorders of histidine, tryptophan or lysine metabolism) PMID:27604308 PMID:15806399
- WNT9B (Wnt family member 9B): amber, (biallelic; Renal agenesis/hypoplasia/dysplasia) PMID:34145744
- SC5D: green, (biallelic; Lathosterolosis, MIM# 607330) PMID:17853487 PMID:12189593
- LHX3: green, (biallelic; Pituitary hormone deficiency, combined, 3, MIM# 221750)
- TLR2: red, (unknown)
- AUTS2: green, (monoallelic; Intellectual developmental disorder, autosomal dominant 26, MIM# 615834) PMID:23332918 PMID:25205402
- TMC8: green, (biallelic; Epidermodysplasia verruciformis 2, MIM# 618231) PMID:34459021 PMID:28646613
- VKORC1: green, (both monoallelic and biallelic; Vitamin K-dependent clotting factors, combined deficiency of, 2, MIM# 607473; Warfarin resistance, MIM# 122700) PMID:14765194 PMID:21900891
- FKBP10: green, (biallelic; Bruck syndrome 1, MONDO:0009806; Osteogenesis imperfecta, type XI, OMIM:610968) PMID:20696291 PMID:20362275
- FAAH2: red, (x-linked; Neurodevelopmental disorder, MONDO:0700092, FAAH2-related) PMID:34645488 PMID:25885783
- TUBG1: green, (monoallelic; Cortical dysplasia, complex, with other brain malformations 4, MIM# 615412) PMID:23603762 PMID:31086189
- TTF1: amber, (monoallelic; congenital hypothyroidism, thyroid dysgenesis, No OMIM #) PMID:30022773
- NFKB2: green, (monoallelic; Immunodeficiency, common variable, 10 MIM# 615577; Low serum IgG, IgA, IgM) PMID:24140114 PMID:24888602
- DRC4: green, (biallelic; Ciliary dyskinesia, primary, 33,  MIM#616726) PMID:26387594 PMID:27120127
- DAND5: amber, (biallelic; Heterotaxy, visceral, 13, autosomal, MIM# 621079) PMID:36316122 PMID:34215651
- MTOR: green, (monoallelic; Smith-Kingsmore syndrome, MIM# 616638; Focal cortical dysplasia, type II, somatic, MIM# 607341) PMID:28892148 PMID:25878179
- POMGNT1: green, (biallelic; Myopathy caused by variation in POMGNT1 MONDO:0700068; Retinitis pigmentosa 76 617123) PMID:27391550 PMID:26908613
- SLC11A1: red, (monoallelic; {Buruli ulcer, susceptibility to}, MIM#610446; {Mycobacterium tuberculosis, susceptibility to infection by} , MIM#607948) PMID:35140349
- SLC30A8: red, (monoallelic; {Diabetes mellitus, noninsulin-dependent, susceptibility to}, MIM# 125853) PMID:17293876
- DPM2: green, (biallelic; Congenital disorder of glycosylation, type Iu, MIM# 615042) PMID:23109149 PMID:33129689
- UFSP2: green, (both monoallelic and biallelic; Developmental and epileptic encephalopathy 106, MIM#	620028; Hip dysplasia, Beukes type, MIM#142669) PMID:33473208 PMID:26428751
- AP4S1: green, (biallelic; Spastic paraplegia 52, autosomal recessive, MIM# 614067) PMID:21620353 PMID:25552650
- KLHL15: green, (x-linked; intellectual disability, X-linked 103 MONDO:0010508) PMID:25644381 PMID:24817631
- HTR3D: red, (unknown)
- STK33: red, (biallelic; Spermatogenic failure 93, MIM#620849) PMID:34155512 PMID:29155043
- TMLHE: red, (x-linked; {Autism, susceptibility to, X-linked 6}, MIM#300872) PMID:21865298
- SMARCA2: green, (monoallelic; Nicolaides-Baraitser syndrome, MIM #601358; Blepharophimosis-intellectual disability syndrome,  MIM#619293) PMID:26468571 PMID:32694869
- CACNA1B: green, (biallelic; Neurodevelopmental disorder with seizures and nonepileptic hyperkinetic movements, MIM# 618497) PMID:30982612
- GDAP2: green, (biallelic; Spinocerebellar ataxia, autosomal recessive 27, MIM#618369) PMID:30084953
- FANCA: green, (biallelic; Fanconi anaemia, complementation group A, MIM# 227650; MONDO:0009215) PMID:10094191
- CACNB4: amber, (monoallelic; {Epilepsy, juvenile myoclonic, susceptibility to, 6}, MIM#	607682; {Epilepsy, idiopathic generalized, susceptibility to, 9}, MIM#607682) PMID:10762541 PMID:9628818
- CADM3: green, (monoallelic; Charcot-Marie-Tooth disease, axonal, type 2FF, MIM# 619519) PMID:38074074
- CACNG2: red, (unknown; Mental retardation, autosomal dominant 10, MIM#614256) PMID:21376300
- MAP2K4: green, (monoallelic; Neurodevelopmental disorder, MONDO:0700092) PMID:41480045
- IFNAR2: green, (biallelic; Immunodeficiency 45, MIM# 616669) PMID:26424569 PMID:35442417
- CD3G: green, (biallelic; Immunodeficiency 17, CD3 gamma deficient MIM# 615607; immune deficiency) PMID:2872416 PMID:1635567
- ATXN2L: amber, (monoallelic; Neurodevelopmental disorder,  MONDO:0700092, ATXN2L-related) PMID:33283965 PMID:33057194
- ELOVL1: green, (both monoallelic and biallelic; Ichthyotic keratoderma, spasticity, hypomyelination, and dysmorphic facies MIM#618527) PMID:35379526 PMID:30487246
- TNFRSF9: green, (biallelic; Immunodeficiency 109 with lymphoproliferation, MIM# 620282; EBV lymphoproliferation) PMID:30872117 PMID:31501153
- PI4KB: green, (monoallelic; hearing loss, autosomal dominant 87 MONDO:0859525) PMID:33358777
- RETREG1: green, (biallelic; Neuropathy, hereditary sensory and autonomic, type IIB, MIM# 613115; MONDO:0013142) PMID:19838196 PMID:24327336
- TIMM29: red, (biallelic; Sengers syndrome MONDO:0008922, TIMM29-related) PMID:40022150
- FBXW4: red, (unknown; Split-hand/foot malformation 3 syndrome MIM#246560) PMID:12913067 PMID:16235095
- XRCC2: amber, (biallelic; Fanconi anemia, complementation group U, MIM# 617247) PMID:27208205 PMID:22232082
- SLC26A2: green, (biallelic; Achondrogenesis 1B, MIM#600972; Atelosteogenesis, type II, MIM#256050) PMID:20301483 PMID:20301689
- HYAL1: amber, (biallelic; Mucopolysaccharidosis type IX, MIM# 601492; MONDO:0011093) PMID:10339581 PMID:18344557
- BMP5: red, (biallelic; Skeletal dysplasia, MONDO:0018230, BMP5-related; Skeletal dysostosis and atrioventricular septal defect, no OMIM#) PMID:39239663
- DLX3: green, (monoallelic; Hypomaturation-hypoplastic amelogenesis imperfecta with taurodontism, MONDO:0007093; Tricho-dento-osseous syndrome, MONDO:0008592)
- ATN1 (atrophin 1): green, (monoallelic; Congenital hypotonia, epilepsy, developmental delay, and digital anomalies, MIM#618494) PMID:30827498
- CD40: green, (biallelic; Immunodeficiency with hyper-IgM, type 3, MIM# 606843) PMID:11675497 PMID:12915844
- MED13: green, (monoallelic; Intellectual developmental disorder, autosomal dominant 61, MIM# 618009) PMID:29740699
- CARMIL2: green, (biallelic; Immunodeficiency 58, MIM# 618131; Early onset paediatric inflammatory bowel disease) PMID:29479355 PMID:28112205
- PHF21A: green, (monoallelic; Intellectual disability; dysmorphic features) PMID:31649809 PMID:30487643
- KANK1: red, (both monoallelic and biallelic; Nephrotic syndrome; Cerebral palsy, spastic quadriplegic, 2, MIM#612900) PMID:25961457 PMID:29729439
- SCAMP5: green, (both monoallelic and biallelic; Neurodevelopmental disorder, MONDO:0700092, SCAMP5-related; Epilepsy (MONDO:0005027), SCAMP5-related) PMID:31439720 PMID:33390987
- PDCD2: amber, (biallelic; Non-immune hydrops fetalis, MONDO:0009369, PDCD2-related) PMID:40208938
- SLC26A6: red, (monoallelic; Primary hyperoxaluria, MONDO:0002474, SLC26A6-related) PMID:35115415 PMID:21170874
- PPCS: green, (biallelic; Cardiomyopathy, dilated, 2C, MIM# 618189) PMID:35616428 PMID:29754768
- CAD: green, (biallelic; Epileptic encephalopathy, early infantile, 50, MIM#	616457) PMID:28007989 PMID:25678555
- DNAJC19: green, (biallelic; 3-methylglutaconic aciduria, type V MIM#610198) PMID:16055927 PMID:17244376
- FDXR: green, (biallelic; Auditory neuropathy and optic atrophy, MIM#617717; Neurodevelopmental disorder with mitochondrial abnormalities, optic atrophy, and developmental regression, MI) PMID:30250212 PMID:28965846
- ITGA2B: green, (both monoallelic and biallelic; Bleeding disorder, platelet-type, 16, MIM# 187800; MONDO:000855) PMID:1638023 PMID:21454453
- RTN4IP1: green, (biallelic; Optic atrophy 10 with or without ataxia, mental retardation, and seizures, MIM#616732) PMID:26593267 PMID:31077085
- VWF: green, (both monoallelic and biallelic; von Willebrand disease, type 1, MIM# 193400; von Willebrand disease, type 3 , MIM#277480)
- CUL7: green, (biallelic; 3-M syndrome 1, MIM# 273750; Yakut short stature syndrome) PMID:16142236 PMID:19225462
- NLRC4: green, (monoallelic; periodic fever-infantile enterocolitis-autoinflammatory syndrome MONDO:0014472) PMID:25217959 PMID:25385754
- TYMP: green, (biallelic; Mitochondrial DNA depletion syndrome 1 (MNGIE type), MIM# 603041; MNGIE: ptosis, ophthalmoplegia & ophthalmoparesis, hearing loss, neuropathy) PMID:9924029 PMID:14757860
- RNF2: green, (monoallelic; Lou-Schoch-Yamamoto syndrome , MIM#619460; epilepsy) PMID:33864376 PMID:40831499
- CLCN3: green, (both monoallelic and biallelic (but biallelic mutations cause a more severe disease form); Neurodevelopmental disorder with hypotonia and brain abnormalities, MIM# 619512; Neurodevelopmental disorder with seizures and brain abnormalities, MIM#	619517)
- JMJD1C: green, (monoallelic; Intellectual disability (MONDO#0001071), JMJD1C-related) PMID:26181491 PMID:32996679
- MEFV: green, (both monoallelic and biallelic; Familial Mediterranean fever MIM# 249100)
- EVC: green, (biallelic; Ellis-van Creveld syndrome, MIM# 225500) PMID:23220543
- PITX2: green, (monoallelic; Anterior segment dysgenesis 4, MIM# 137600; Axenfeld-Rieger syndrome, type 1, MIM# 180500) PMID:32499604 PMID:32400113
- TTI1: green, (biallelic; Neurodevelopmental disorder with microcephaly and movement abnormalities, MIM#	620445) PMID:26539891 PMID:30315573
- STAT2: green, (biallelic; Immunodeficiency 44, MIM# 616636; Pseudo-TORCH syndrome 3, MIM# 618886) PMID:23391734 PMID:26122121
- SLC15A4: red, (unknown) PMID:25238095
- MYO19: red, (biallelic; Hypertrophic cardiomyopathy MONDO:0005045, MYO19-related) PMID:40634996
- CDK10: green, (biallelic; Al Kaissi syndrome MIM#617694) PMID:28886341 PMID:34974531
- TBC1D24: green, (both monoallelic and biallelic; Deafness, autosomal dominant 65 MIM#616044; Deafness, autosomal recessive 86 MIM#614617) PMID:25719194
- ENO1: red, (monoallelic; Polymicrogyria, MONDO:0000087, ENO1-related) PMID:32488097
- TKFC: amber, (biallelic; Triokinase and FMN cyclase deficiency syndrome, MIM#618805; Inborn error of immunity, MONDO:0003778, TKFC-related) PMID:32004446
- AHDC1: green, (monoallelic; Xia-Gibbs syndrome, MIM# 615829; AHDC1-related intellectual disability, obstructive sleep apnoea, mild dysmorphism syndrome MONDO:0014358) PMID:24791903 PMID:27148574
- CPT1C: amber, (monoallelic; Spastic paraplegia 73, autosomal dominant MIM#616282; MONDO:0014568) PMID:25751282 PMID:23973755
- GRM7: green, (biallelic; Epilepsy, microcephaly, developmental delay; neurodevelopmental disorder with seizures, hypotonia, and brain imaging abnormalities (NEDSHBA), MIM#618922) PMID:32286009 PMID:32248644
